negative regulation of relaxation of smooth muscle
Gallus gallus, Gene Ontology annotations

Any process that stops, prevents or reduces the frequency, rate or extent of relaxation of smooth muscle.

Identifier: GO:1901081
Synonyms: down regulation of relaxation of smooth muscle; down regulation of smooth muscle relaxation; down-regulation of relaxation of smooth muscle; down-regulation of smooth muscle relaxation; downregulation of relaxation of smooth muscle; downregulation of smooth muscle relaxation
Parent terms: is a negative regulation of relaxation of muscle; is a regulation of relaxation of smooth muscle
Regulates: negatively regulates relaxation of smooth muscle
Aspect: biological process
Evidence codes: IEA electronic annotation

Genes annotated directly (1):
- GRK2 (G protein-coupled receptor kinase 2): involved in, IEA
